Muscular Atrophy
Homo sapiens, DisGeNET, all sources

UMLS: C0026846
Class: Pathologic Function

Score 0.3 or more (15):
FBXO32, TRIM63, GH1, AKT1, AMPD1, CTNNB1, GSK3B, IGF1, KCNH2, PRKAR1A, SOD1, TNF, TTPA, CITED2, WWTR1

Score 0.1 to 0.3 (26):
APAF1 CFL1 CHUK COL1A2 CRHR2 CTSL DAG1 DMD ENDOG MTOR MSTN GHR NR3C1 HSF1 HSP90AB1 IKBKB NEDD4 SERPINE1 RELB RPS6KB1 SGCA TFRC TGIF1 MTMR4 TOMM20
TIMM23

Score below 0.1, mostly text-mined (8):
- AR (androgen receptor)
- CBLB (Cbl proto-oncogene B)
- FHL1 (four and a half LIM domains 1)
- FOXO1 (forkhead box O1)
- MUSK (muscle associated receptor tyrosine kinase)
- NAIP (NLR family apoptosis inhibitory protein)
- SMN1 (survival of motor neuron 1, telomeric)
- MYOT (myotilin)
